Organism: Canis lupus familiaris
Source: Gene Ontology annotations
Aspect: biological process
Evidence codes: IBA biological aspect of ancestor; IEA electronic annotation; ISS sequence or structural similarity

Genes annotated directly (1):
- RAB1A (RAB1A, member RAS oncogene family): involved in, IEA; ISS

Genes annotated directly: involved in, IBA; IEA (27):
A0A8I3MFR5 WHAMM SEC16B STX5 TBC1D20 PREB STEEP1 A0A8I3MLP2 A0A8I3ML67 LMAN2L SEC16A TRAPPC1 COPB1 CNIH4 MIA2 COG3 LMAN1L TRAPPC6A TRIP11 MIA3 SAR1B ZW10 A0A8I3QS10 USO1 LMAN1
SAR1A ACBD3

Genes annotated directly: involved in, IEA (48):
A0A8I3N4W0 A0A8I3NN07 A0A8I3NYT3 ANK1 ARCN1 BCAP29 BCAP31 COPA COPB2 COPE COPG1 COPG2 CREB3L2 ERGIC1 ERGIC2 ERGIC3 GLTP GOLT1A GOLT1B GOSR1 HYOU1 LMAN2 MPPE1 PEF1 PGAP1
SEC22A SEC23A SEC23B SEC23IP SEC24A SEC24B SEC24C SEC24D SEC31A SEC31B SPAST STX17 SURF4 TRAPPC11 TRAPPC12 TRAPPC2 TRAPPC2L TRAPPC4 TRAPPC5 TRAPPC6B VAPB YIPF6 YKT6

Genes annotated directly: involved in, IBA (11):
- LOC474642 (transmembrane emp24 domain-containing protein 9-like)
- RABGGTA (Rab geranylgeranyltransferase subunit alpha)
- SCFD1 (sec1 family domain containing 1)
- TMED10 (transmembrane p24 trafficking protein 10)
- TMED11 (transmembrane p24 trafficking protein 11)
- TMED3 (transmembrane p24 trafficking protein 3)
- TMED6 (transmembrane p24 trafficking protein 6)
- TMED7 (transmembrane p24 trafficking protein 7)
- TMED9 (transmembrane p24 trafficking protein 9)
- TRAPPC3 (trafficking protein particle complex subunit 3)
- TRAPPC3L (trafficking protein particle complex subunit 3L)

Genes annotated directly: involved in, IEA; IBA (9):
- YIF1A (Yip1 interacting factor homolog A, membrane trafficking protein)
- SEC22C (SEC22 homolog C, vesicle trafficking protein)
- A0A8I3RU45
- YIPF7 (Yip1 domain family member 7)
- TEX261 (testis expressed 261)
- YIF1B (Yip1 interacting factor homolog B, membrane trafficking protein)
- YIPF4 (Yip1 domain family member 4)
- YIPF5 (Yip1 domain family member 5)
- TFG (trafficking from ER to golgi regulator)

Further genes annotated to more specific terms (3):
LRRK2, SEC13, MAPK15

GO term: endoplasmic reticulum to Golgi vesicle-mediated transport
The directed movement of substances from the endoplasmic reticulum (ER) to the Golgi, mediated by COP II vesicles. Small COP II coated vesicles form from the ER and then fuse directly with the cis-Golgi. Larger structures are transported along microtubules to the cis-Golgi.
Identifier: GO:0006888
Synonyms: anterograde (ER to Golgi) transport; anterograde transport, endoplasmic reticulum to Golgi; anterograde transport, ER to Golgi; anterograde vesicle-mediated transport, endoplasmic reticulum to Golgi; anterograde vesicle-mediated transport, ER to Golgi; endoplasmic reticulum to Golgi transport
Parent terms: is a intracellular transport; is a Golgi vesicle transport
Child terms with annotated genes: COPII-coated vesicle budding (22)
